Protein storage vacuole
Homo sapiens, Enrichr library Jensen COMPARTMENTS

Set type: proteins located in a subcellular compartment
Resource: http://compartments.jensenlab.org/

Genes (38):
AGFG1, ALB, AP5B1, ASPRV1, BNIP1, CANX, F9, GABARAPL2, GIPC1, GOLPH3, GPHA2, GRIA2, IDUA, KDELR1, LGALS3, LGMN, MED25, MGAM, MGAT4C, NLRX1, NR5A1, P4HB, PPA1, PRR16, RAB5A,
REEP5, RINT1, RNF13, SCGB1D4, SEC63, SOCS1, SORD, STX18, TP53INP1, VPS35, WNT10A, ZNF787, ZYX
